distal dendrite
Caenorhabditis elegans, Gene Ontology annotations

The dendrite of the dendritic tree that is farthest away from the neuronal cell body (the soma).

Identifier: GO:0150002
Parent terms: is a dendrite
Aspect: cellular component
Evidence codes: IDA direct assay

Genes annotated directly (1):
- hmr-1 (Cadherin-related hmr-1): located in, IDA PMID:33460640
